zinc ion binding (GO:0008270)
Mus musculus, miEAA, GO Annotations indirect mature

microRNAs (284):
mmu-miR-340-5p, mmu-miR-669f-3p, mmu-miR-214-3p, mmu-miR-466n-5p, mmu-miR-377-3p, mmu-miR-743b-3p, mmu-miR-23b-5p, mmu-miR-677-5p, mmu-miR-434-3p, mmu-miR-5127, mmu-miR-5129-5p, mmu-miR-1955-5p, mmu-miR-471-3p, mmu-miR-6934-3p, mmu-miR-702-3p, mmu-miR-363-5p, mmu-miR-6418-3p, mmu-miR-1199-5p, mmu-miR-5135, mmu-miR-298-5p, mmu-miR-1943-5p, mmu-miR-3471, mmu-miR-337-3p, mmu-miR-497a-5p, mmu-miR-761,
mmu-miR-542-3p, mmu-miR-3572-3p, mmu-miR-339-5p, mmu-miR-344d-3p, mmu-miR-706, mmu-miR-467g, mmu-miR-20b-5p, mmu-miR-760-3p, mmu-miR-106a-5p, mmu-miR-1971, mmu-miR-1931, mmu-miR-129-5p, mmu-miR-29c-3p, mmu-miR-3100-3p, mmu-miR-128-3p, mmu-miR-5113, mmu-miR-466q, mmu-miR-384-3p, mmu-miR-200b-3p, mmu-miR-297b-3p, mmu-miR-292a-5p, mmu-miR-488-3p, mmu-miR-195a-5p, mmu-miR-871-5p, mmu-miR-26a-5p,
mmu-miR-466l-3p, mmu-miR-876-5p, mmu-miR-29b-3p, mmu-miR-141-3p, mmu-miR-669c-3p, mmu-miR-541-5p, mmu-miR-876-3p, mmu-miR-466j, mmu-miR-1894-5p, mmu-miR-883a-3p, mmu-miR-2139, mmu-miR-882, mmu-miR-1a-3p, mmu-miR-690, mmu-miR-3108-5p, mmu-miR-122-5p, mmu-miR-546, mmu-miR-9-5p, mmu-miR-466p-5p, mmu-miR-712-5p, mmu-miR-431-5p, mmu-miR-466l-5p, mmu-miR-466a-5p, mmu-miR-495-3p, mmu-miR-1839-5p,
mmu-miR-466d-5p, mmu-miR-669m-3p, mmu-miR-679-3p, mmu-miR-7a-5p, mmu-miR-5119, mmu-miR-30c-5p, mmu-miR-297c-5p, mmu-miR-466f-3p, mmu-miR-124-3p, mmu-miR-301a-3p, mmu-miR-453, mmu-miR-34b-5p, mmu-miR-429-3p, mmu-miR-758-3p, mmu-miR-503-5p, mmu-miR-3065-5p, mmu-miR-29a-3p, mmu-miR-1907, mmu-miR-760-5p, mmu-miR-669e-5p, mmu-miR-466k, mmu-miR-351-5p, mmu-miR-3082-3p, mmu-miR-155-5p, mmu-miR-669a-3-3p,
mmu-miR-152-3p, mmu-miR-721, mmu-miR-466m-5p, mmu-miR-338-3p, mmu-miR-329-3p, mmu-miR-126a-3p, mmu-miR-24-3p, mmu-miR-466m-3p, mmu-miR-3060-3p, mmu-miR-350-3p, mmu-miR-3057-3p, mmu-miR-5098, mmu-miR-132-3p, mmu-miR-3105-3p, mmu-miR-466i-3p, mmu-miR-17-5p, mmu-miR-30a-5p, mmu-miR-190a-5p, mmu-miR-3473c, mmu-miR-743a-3p, mmu-miR-3059-5p, mmu-miR-3473a, mmu-miR-140-5p, mmu-miR-759, mmu-miR-881-3p,
mmu-miR-875-3p, mmu-miR-3097-5p, mmu-miR-21a-3p, mmu-miR-1941-3p, mmu-miR-466o-3p, mmu-miR-216a-5p, mmu-miR-709, mmu-miR-324-3p, mmu-miR-1903, mmu-miR-362-5p, mmu-miR-369-3p, mmu-miR-3970, mmu-miR-3106-5p, mmu-miR-106b-5p, mmu-miR-1194, mmu-miR-10a-5p, mmu-miR-16-5p, mmu-miR-200a-3p, mmu-miR-7a-1-3p, mmu-miR-3058-5p, mmu-miR-362-3p, mmu-miR-301b-3p, mmu-miR-2136, mmu-miR-1b-5p, mmu-miR-582-5p,
mmu-miR-379-5p, mmu-miR-216b-5p, mmu-miR-491-5p, mmu-miR-466a-3p, mmu-miR-181b-5p, mmu-miR-208a-5p, mmu-miR-125b-5p, mmu-miR-1954, mmu-miR-129-2-3p, mmu-miR-1187, mmu-miR-3097-3p, mmu-miR-1193-5p, mmu-miR-703, mmu-miR-1912-3p, mmu-miR-290a-5p, mmu-miR-200c-3p, mmu-miR-199a-5p, mmu-miR-1933-3p, mmu-miR-665-3p, mmu-miR-210-3p, mmu-miR-188-3p, mmu-miR-3082-5p, mmu-miR-30e-5p, mmu-miR-129-1-3p, mmu-miR-672-5p,
mmu-miR-5101, mmu-miR-717, mmu-miR-3076-5p, mmu-miR-3081-3p, mmu-miR-1192, mmu-miR-3099-3p, mmu-miR-1967, mmu-miR-297a-5p, mmu-miR-126a-5p, mmu-miR-3089-5p, mmu-miR-149-5p, mmu-miR-767, mmu-miR-467f, mmu-miR-181d-5p, mmu-miR-207, mmu-miR-5125, mmu-miR-136-5p, mmu-miR-93-5p, mmu-miR-466d-3p, mmu-miR-494-3p, mmu-miR-3472, mmu-miR-654-3p, mmu-miR-206-3p, mmu-miR-466i-5p, mmu-miR-668-3p,
mmu-miR-3087-3p, mmu-let-7b-5p, mmu-miR-7b-5p, mmu-miR-679-5p, mmu-miR-322-5p, mmu-miR-376a-3p, mmu-miR-335-3p, mmu-miR-410-3p, mmu-miR-3064-5p, mmu-miR-466h-5p, mmu-miR-466p-3p, mmu-miR-669n, mmu-miR-150-5p, mmu-miR-378a-3p, mmu-miR-297b-5p, mmu-miR-130a-3p, mmu-miR-335-5p, mmu-miR-667-3p, mmu-miR-466b-3p, mmu-miR-669o-3p, mmu-miR-27a-3p, mmu-miR-19a-3p, mmu-miR-741-3p, mmu-miR-466n-3p, mmu-miR-212-3p,
mmu-miR-669a-3p, mmu-miR-7a-2-3p, mmu-miR-3066-5p, mmu-miR-669m-5p, mmu-miR-3090-3p, mmu-miR-1198-5p, mmu-miR-1981-5p, mmu-miR-466e-5p, mmu-miR-3473d, mmu-miR-10b-5p, mmu-miR-15a-5p, mmu-miR-148a-3p, mmu-miR-1952, mmu-miR-15b-5p, mmu-miR-425-5p, mmu-miR-339-3p, mmu-miR-185-5p, mmu-miR-139-5p, mmu-miR-130b-3p, mmu-miR-27b-3p, mmu-miR-568, mmu-miR-186-5p, mmu-miR-3110-5p, mmu-miR-203-3p, mmu-miR-883b-3p,
mmu-miR-181a-5p, mmu-miR-20a-5p, mmu-miR-3470a, mmu-miR-343, mmu-miR-1195, mmu-miR-19b-3p, mmu-miR-1249-3p, mmu-miR-23b-3p, mmu-miR-125a-5p, mmu-miR-7578, mmu-miR-3085-3p, mmu-miR-466c-3p, mmu-miR-342-3p, mmu-miR-804, mmu-miR-133a-3p, mmu-miR-223-3p, mmu-miR-148b-3p, mmu-miR-21a-5p, mmu-miR-692, mmu-miR-1927, mmu-miR-181c-5p, mmu-miR-5106, mmu-miR-22-3p, mmu-miR-374b-5p, mmu-miR-511-3p,
mmu-miR-146a-5p, mmu-miR-674-5p, mmu-miR-380-5p, mmu-miR-138-5p, mmu-miR-374c-5p, mmu-miR-291b-3p, mmu-miR-344e-3p, mmu-miR-1896, mmu-miR-466e-3p
